PRDM14 (PR/SET domain 14)
Homo sapiens, ChIP-Atlas target genes

Method: ChIP-seq peaks within 5 kb of the transcription start site, averaged over public experiments; at most 1,000 genes are listed

Genes ranked by mean peak score (1000):
RFX4, ASXL1, PHC2, UTS2B, CCDC50, ZNF664-RFLNA, ZNF664, CCDC92, ETV5, NFIC, ELF2, MLLT6, KATNBL1, EXOC6, MEX3A, LMNA, AIFM3, BBS5, ZNF436, EBF1, TRAPPC3, MAP7D1, TLX3, SHBG, FXR2,
LETM1, TOMM34, KY, MEIG1, ZEB1, HHAT, ADAMTS15, NR2C2AP, GCC1, ARF5, BCAT2, MSX1, ANP32B, DPYSL5, MAP7, RBM24, NANOS3, GUCY1A1, USP3, IER5L, CHMP7, ESX1, HES7, ALOXE3, GBA1,
NKRF, DUSP6, MACROH2A1, NDUFV1, ZBTB14, ASS1, SLC6A12, EVA1B, DMTN, ELAVL2, PIK3R1, TBC1D9, ZNF518B, PRDM8, TEKT2, ADPRS, FBN2, CNGA3, CHCHD10, C22orf15, GRIN2A, WDR72, TNFSF8, NR1H3, ACP2,
CLIP4, CDH10, ANXA3, AMOTL2, PLXNA3, RRP9, PARP3, PLAGL1, GIMAP5, PDE4DIP, PUM2, RB1CC1, TBL1X, TET2, C12orf42, RITA1, DDX54, ISLR2, BNIP2, ABCB5, TIGAR, KCNAB2, CDKN2AIP, POC1A, FAM110D,
ATXN7L2, RSPO1, SPATS2, CLDN11, SLC16A12, OBP2B, RASGRF1, NBEAL2, CCDC12, ZFP37, HIC2, SAMD10, PRPF6, SLC40A1, SREK1, ZFP90, PTPRN2, CDCA7, CANT1, NR4A1, MYF6, CPSF4L, CAST, SOCS3, ZNF416,
EFNB1, TBL2, MAGED1, CACHD1, ARID1A, ZFR, DLX4, PHLDB1, SFN, MTCL3, C22orf39, ZNF440, COLGALT1, TLL2, TMEM132E, SLC11A1, ZNF438, MACROH2A2, ICAM5, ICAM4, VAMP8, TSPAN14, PDGFB, KLHL14, GJB6,
CCDC85A, STOX2, C12orf75, MIDEAS, FEZ2, FOXJ1, DRAP1, C11orf68, SUFU, ACTR1A, SCRG1, CTBS, TRIM38, TSPAN15, NGFR, BDH1, TET3, PTH1R, FAM161B, COQ6, MBNL2, NECAP2, ZEB2, SLFN12, KRT8,
PDE1B, BAZ2A, SFXN1, ZNF516, SLC66A3, SKAP2, LEKR1, GDI2, CDYL, SPMIP4, FLAD1, AMER1, RORA, MYOD1, OAF, ZSCAN9, GSN, CDC25B, FXYD4, ADAMTS5, DERA, ALOX12, COL2A1, SETD1A, PDGFRA,
ORAI3, PSKH2, DDX43, NKX2-3, MARCHF6, ARHGEF38, SFT2D3, ADAM17, PHOX2A, MTRNR2L8, ACTL6A, MRPS15, SLC12A5, RBPMS, PDZD8, SOX6, FILIP1L, SYTL4, ATP5F1E, SPIN2A, MSI1, CUEDC2, GPR157, RERG, AGO2,
COL9A2, ZNF460, OBI1, XKR7, HMG20B, CPLX2, JOSD2, CCDC60, ASPDH, INTS10, HDGF, ANKRD33B, YAF2, ST8SIA4, RING1, HSD17B8, GGA2, LCOR, MTA2, ANKRD1, DISP2, SLC38A3, PLA2G4C, ABHD14B, ABHD14A-ACY1,
ABHD14A, BASP1, ROBO2, IKZF5, EPHA5, CSK, ACADSB, LRCH3, EFHD1, CHN1, AUTS2, NTAQ1, HCK, DNAJC6, RTL5, FRG2, CDX1, FFAR4, RP9, HSBP1L1, GNG3, BSCL2, DCAF4L2, CTNNAL1, CNOT3,
PDZRN3, MST1L, INAVA, ODF2L, MYO10, DMRT1, MOGAT2, NOL11, CDK6, APH1B, CDX2, C1QL4, TMEM139, HMGB2, CASP2, PAG1, TAOK3, SUDS3, LIPK, CHD1, PRICKLE1, NSUN6, LIMCH1, UBXN10, PLA2G2C,
LYPD6B, HIVEP1, SP5, PLCL2, ZCCHC12, EEPD1, LPP, KIRREL1, DYSF, TSLIG1, RBBP4, CENPV, KHDRBS1, ZFAT, CMTM2, TRARG1, SUN2, GLIPR2, TNC, MUCL1, THBS2, FHIP1B, CNGA4, ISOC1, GLI3,
MAMDC2, HSPB7, CLCNKA, DYTN, ZNF219, REV3L, DGKZ, ZNF343, ZNF668, ZNF646, VBP1, ZMYM6, HAND2, ACVR1B, UTP4, LRRC10B, DERPC, CHTF8, CIMIP6, BSND, PTK7, AGTR1, POMK, ZBTB7B, VGLL4,
LRRC2, CACNA1S, ASCL5, GPC6, TBX22, ETV2, COX6B1, EFCC1, CFAP92, PTPRE, PNMA2, DPYSL2, ANXA2, TREM1, POU3F4, LDHB, WWOX, SLC39A8, MST1, WNT2, AKAP9, CTSV, CAMSAP3, MAP3K8, LHX5,
HLTF, ARHGAP8, SPAG6, KCNAB3, ITGA4, CNTROB, RARA, LINGO1, MED12, ZFYVE28, RAC1, TYMSOS, TYMS, RARG, MYO16, MEIS3, PGAP1, DUSP12, CNTRL, C5, TTF1, TTC6, FOXA1, CFAP77, RTN4,
PLCH1, GNG2, MYCN, PDX1, SORL1, GATA2, SPTAN1, CDC14B, FAM131C, CHD7, UHRF2, CRYBB1, LRP4, HASPIN, STX12, RNF144A, AIFM1, IL16, SLC4A2, SFPQ, LRIG3, GLRX5, CDK5, SGMS2, CD40,
GAST, P2RY12, KHDRBS2, SPEF2, FOLR1, ARHGEF1, TRIM2, TMEM88, PARK7, NAA38, CYP26B1, CYB5D1, CRYM, ATG101, SPAAR, NASP, TRH, ZNF660-ZNF197, ZNF660, RASA1, MBNL3, HMGA2, SPATA9, RHOBTB3, MMP2,
CTTN, CAMK2D, ZFP64, TMUB1, CLSTN2, ARHGEF2, AGAP3, TLE7, CACNA1G, CFAP95, RPS6KA3, PTPRG, SOCS5, ZNF154, PYGO2, PBXIP1, LOC101928120, ENO1, FRMD3, MINAR1, RAPH1, MEIS1, NTRK1, INSRR, PRTG,
PRPF40A, NKX2-8, ARL6IP6, IGF1, EPCAM, TCAF1, C1QC, PKNOX2, TMEM41A, TMEM255A, DLG2, TTPA, FBXL19, THRA, QDPR, DGCR2, CLRN2, CAB39L, RUFY2, PNRC2, FIGN, PDCD5, GABRG2, DPP10, E2F3,
MAP1A, FOXP1, TIGD2, KIAA1217, GRPEL1, GNA14, DENND1A, TNFSF4, TMEM253, GJA10, SMARCD2, IRF5, POLR2H, CXXC4, CLCN2, ARHGEF10, SCLY, KCNQ3, TMEM131, FAM13C, VEPH1, FIBP, EPB41L3, CCDC85B, ZCCHC3,
GFRA1, ARL14EP, ZBTB10, RPL7, RDH10, KDM6B, ITPRIPL2, MTRNR2L2, MSH3, DHFR, RYR2, ZNF709, SAMD5, PPARG, YPEL2, TSPAN18, PLCG2, HGSNAT, ESRRG, ZNF433, RPN2, MROH8, SLC7A5, LAMB1, HOXB4,
HOXB3, FAM217A, TEX56P, CDX4, MYO1B, ARID5B, ACTL6B, ZNF484, PPFIBP1, NGF, ATR, GOT1, PRSS56, CNPY1, CHRND, ITGB3BP, FZD10, EFCAB7, NF1, BLTP1, ZC3H6, WDR43, KCNK1, YWHAZ, TIGD5,
SKA2, PRR11, EEF1D, GPR4, DLGAP2, CAPN10, FLCN, PSORS1C1, MOV10L1, MLC1, C6orf15, PRRT3, RHOB, PCDH11Y, ALOX15, MEIS2, KIRREL2, DKK1, COL4A6, COL4A5, PLAC8, OR2T1, PEAK1, HMG20A, ARHGEF37,
PALB2, EMILIN2, DCTN5, AMOT, NCBP3, ABTB2, ZFP62, FOS, CDCP1, ZNF341, VARS2, SPHK2, RPL18, KCNJ5, BIK, HOXB13, DHRS7, DGAT2, CDCA4, PREX1, PIK3R3, FCMR, CDC42EP1, PLAUR, GTF2A2,
GABRB3, TMTC3, RTBDN, RPL39L, MBP, MAST1, CEP290, UGDH, S100A16, CEBPG, TIGD6, HMGXB3, CLK4, HBZ, AVEN, TLE2, POLG, ZNF781, ZNF649, PEAR1, SLC36A2, GATAD2B, DENR, ADGRL2, SRI,
RNF6, LSM6, CD99, CDCA7L, SUSD3, SLC35B3, PYCR1, MRPL21, IGHMBP2, FGF9, APOC3, APOA4, NMNAT3, FABP6, ZNF302, SIX1, C16orf78, AURKAIP1, SLC13A3, IQCH, ASTN2, AAGAB, NOTCH2NLC, FADD, SSBP2,
NT5C2, IQCE, IL25, GRK2, CMTM5, BRAT1, PPARGC1A, FLNA, FBXW11, EMD, DUSP10, RINL, LRRC3B, USP21, RTN2, PPP1R3E, PPM1N, MNT, MESP1, EEF2, BCL2L2-PABPN1, BCL2L2, ZNF280C, TMIE, MUS81,
CFL1, ALS2CL, RESF1, PDE6D, OR10AD1, COPS7B, SBSN, PLEKHG5, IMPDH1, FBXW7, TSEN54, HOXD3, CASKIN2, POM121C, KRT18, PTPN1, OLFML3, JARID2, GLRX2, CDON, SYT7, GRXCR2, CD1D, TRIP4, STON1-GTF2A1L,
STK4, PCLAF, TOM1L1, SPATA45, NMU, ZNF609, VCAN, FRG2C, PTK2B, MEX3D, RUNX1T1, USP24, MOB4, CALCA, UCP2, IL17RA, HOXA11, EPOP, MEMO1, ZNF850, UCHL1, HES1, EXOC6B, CAMK2N1, PHAF1,
RHBDD2, PEX5L, LIMK1, EIF2S2, TNNC1, NISCH, KLF3, WWC1, FHOD3, C21orf91, ATP2B1, SEMA6D, FAT1, ZNG1F, ZNG1E, ZNG1C, NAT16, MDK, EMX2, CDK5RAP1, YY1AP1, RHEB, LSM14A, HS3ST3B1, DAP3,
CD300LG, PABPC4L, NFKB2, LGR6, C15orf61, ZNF763, SLFN12L, CDC42BPG, TUBE1, FAM229B, SLC35E2B, LYRM2, FOSL1, CSHL1, SLITRK1, COLQ, SCGB1C2, TEDC1, CRIP1, CDK20, ANP32E, RHOXF2B, RHOXF2, ZNF74, STX5,
ST6GALNAC6, PRDM14, POM121, MRNIP, TMEM216, MAP4K3, HOXD4, NR6A1, KAZN, IL36RN, ASIC4, PTDSS1, MTERF3, LOC100289561, BTBD16, ZNF770, OTX1, NXPH4, NPTX1, MCOLN1, COL1A2, ARAF, GSE1, CEP43, B3GALT1,
TPBG, LHX1, ZCCHC4, ZBTB33, PIK3CA, CRISPLD1, UBE2B, RUNX1, RHD, RASSF8, PXK, ETV3, CDKL3, NUP155, FGF1, CADM4, POU3F3, TCAF2, SEPHS1, HM13, G2E3, EPN1, CASP7, BTG2, RAB29,
LTA4H, KCNK2, KCNH5, SLC35E2A, SFRP1, KMT2E, DR1, DDTL, DDT, BOC, WWTR1, TUBA4B, TUBA4A, TMEM59L, RARRES2, PHF8, HNF1B, DLL4, CRLF1, ZNF385B, NADK, FIGNL2, CYTH1, KDSR, LOC102724652,
CRYAA, SLC39A7, RXRB, TMT1A, FMO1, ARHGAP27, AIM2, ROPN1, ST6GAL1, SRSF2, SCAF1, RRAS, MFSD11, LMO3, FGF20, LSG1, GGT7, EIF4G2, CREBBP, ACSS2, NSD3, FAT3, FAM53C, CDC25C, BMF,
TASOR, NCOA6, MEX3C, HDAC5, CNTNAP1, CCR10, RAET1E, PPM1K, ZNF875, LURAP1L, DUSP28, ANKMY1, DYNLT2, PKN3, PAK5, ERMARD, EPB41L2, DENND2B, BDKRB2, PBLD, HNRNPH3, ATP6V1B1, USP20, TMEM62, NUAK1,
NSA2, KLF13, HCRTR1, GFM2, C9orf78, TOX3, SRGAP1, HACD2, ELL2, CLDN19, CDC42EP4, NAB2, USP27X, UNK, RWDD1, PMF1-BGLAP, PMF1, H3-3B, GJB2, ZNF697, WDR41, USP53, FRS2, COMTD1, TEX15,
TCHP, SART1, PCNX4, ENOSF1, VPS36, TDP1, SMPD2, PPIL6, FRRS1, EFCAB11, BTC, MLLT3, KANSL3, GAB2, FER1L5, ZNF717, TSEN15, TMCO4, SCML1, PADI2, KMT2A, GBP6, BEND4, SEPTIN9, NOSTRIN,
FAM24B, BRIX1, USP44, TJP3, SALL2, LIMS1, DDR1, DCTN4, BMP3, ZNF90, AMN1, RSPO2, CTNNB1, CASZ1, ATP2B4, PRXL2A, EGLN1, EED, TTC14, PIP4P2, PHACTR1, GPR50, GPC1, ELL, CLMN
